Organism: Mus musculus
Source: Mouse Genome Informatics, Mammalian Phenotype annotations of single-gene genotypes

Genes whose perturbation gives this phenotype (6):
- Ap1m2 (adaptor protein complex AP-1, mu 2 subunit): Ap1m2<tm1.1Ohno>/Ap1m2<tm1.1Ohno> PMID:23684748
- Ctnnb1 (catenin beta 1): Ctnnb1<tm1Mmt>/Ctnnb1<+> PMID:21205788
- Mex3a (mex3 RNA binding family member A): Mex3a<tm1.1(KOMP)Vlcg>/Mex3a<tm1.1(KOMP)Vlcg> PMID:32052574
- Slc6a4 (solute carrier family 6 (neurotransmitter transporter, serotonin), member 4): Slc6a4<tm2.1Rbl>/Slc6a4<tm2.1Rbl> PMID:27111230
- Stx2 (syntaxin 2): Stx2<tm1Dcru>/Stx2<tm1Dcru> PMID:16710473; Stx2<tm1Dcru>/Stx2<+> PMID:16710473
- Tigar (Trp53 induced glycolysis regulatory phosphatase): Tigar<Gt(EUCE0047g05)Hmgu>/Tigar<Gt(EUCE0047g05)Hmgu> PMID:23726973

Phenotype: abnormal small intestinal crypt cell proliferation
anomaly in the ability of the cells that make up the tubular intestinal glands found in the mucosal membranes of the small intestine to undergo expansion by cell division
Identifier: MP:0010157
Parent terms: is a abnormal cell proliferation; is a abnormal small intestinal crypt cell physiology
